Organism: Homo sapiens
Source: Harmonizome dataset GeneRIF Biological Term Annotations
Set type: biological term
Association: gene-biological term associations from literature-supported statements describing functions of genes
Measurement: association by literature curation

Genes (1133):
A2M, ABCA3, ABCA4, ABCB1, ABCB4, ABCC2, ABCD1, ABCG2, ABCG5, ABCG8, ACE, ACE2, ACHE, ACTN3, ACVR2A, ADAM12, ADAM15, ADAM19, ADAMTS1, ADAMTS13, ADAMTS5, ADAMTS9, ADAMTSL4, ADAP1, ADAR,
ADCY5, ADGRG1, ADGRL3, ADIPOR2, ADORA2A, ADRA2C, ADRB1, ADRB2, ADRB3, ADSL, AFG3L1P, AGER, AGPAT2, AGXT, AHRR, AIP, ALAS2, ALB, ALG1, ALK, ALMS1, ALOX5, ALS2, AMH, AMHR2,
AMY1A, ANGPT1, ANKH, ANKK1, ANO1, ANO5, ANOS1, ANXA5, AP1S1, APEX1, APLN, APLNR, APOA1, APOA5, APOB, APOBEC3G, APOC3, APOE, APP, AQP2, AQP4, AR, ARF1, ARL6, ARMC10,
ARMS2, ARX, ASPA, ASPM, ASTE1, ATIC, ATL1, ATM, ATP1A2, ATP2C1, ATP6V0A4, ATP6V1B1, ATP7B, ATRX, AURKA, AVPR1A, AZF1, B3GALNT1, B9D1, BAD, BAK1, BAP1, BARD1, BAX, BBC3,
BCHE, BCL10, BCL2, BCL2L1, BCL6, BCO1, BCR, BDNF, BECN1, BEST1, BIRC2, BIRC3, BIRC5, BLM, BNC2, BRAF, BRCA1, BRCA2, BRSK2, BSCL2, BTD, BTF3, BTG1, C1orf116, C1QTNF7,
C1S, C3, C9orf72, CA2, CACNA1A, CACNA1F, CADM1, CALB1, CAMK2A, CAMK2B, CASP1, CASP3, CASP9, CASR, CAV1, CAV3, CBS, CBY1, CCL11, CCL19, CCL3L1, CCL5, CCM2, CCN4, CCNA1,
CCND1, CCR2, CCR5, CCR6, CD14, CD19, CD22, CD247, CD276, CD33, CD3D, CD3E, CD3G, CD4, CD40, CD40LG, CD44, CD46, CD8A, CD9, CD96, CDA, CDH23, CDK2, CDK5,
CDKL5, CDKN1A, CDKN2A, CDT1, CEBPA, CEBPB, CERKL, CFH, CFHR4, CFI, CFLAR, CFTR, CGB3, CHAT, CHCHD3, CHD7, CHEK2, CHGA, CHGB, CHKB, CHM, CHRNA2, CHRNA5, CHRNG, CHST14,
CHST6, CIAPIN1, CLCN5, CLCNKB, CLDN1, CLDN3, CLEC16A, CLEC4A, CLINT1, CLK1, CLRN1, CMTM8, CNGA3, CNGB3, CNR1, CNTNAP2, COL11A1, COL11A2, COL18A1, COL1A1, COL4A5, COL6A1, COL6A2, COL6A3, COL7A1,
COLQ, COMT, COQ8A, CPB2, CPT1B, CPT2, CR2, CRABP1, CRB1, CREBBP, CRHR1, CRP, CRY2, CRYAA, CRYAB, CRYGA, CRYGB, CRYGC, CRYGD, CRYGS, CSNK1A1, CSPG5, CST3, CSTB, CTAG2,
CTC1, CTH, CTLA4, CTNNA1, CTNNB1, CTNND1, CTNS, CTSB, CTSS, CUL5, CXCL1, CXCL12, CXCL8, CXCR1, CXCR2, CXCR4, CYBA, CYBB, CYGB, CYP19A1, CYP1A2, CYP1B1, CYP21A2, CYP24A1, CYP27A1,
CYP27B1, CYP2A6, CYP2C19, CYP2C9, CYP2D6, CYP2E1, CYP3A4, CYP4F2, CYP4V2, CYP4Z1, CYP7B1, DAZ1, DAZ2, DAZ3, DAZ4, DBH, DCDC2, DDB2, DDC, DDX3X, DEFA1, DEFA3, DEFB1, DEFB104A, DGKH,
DHODH, DHX9, DICER1, DIRAS2, DISC1, DKK1, DLC1, DLK1, DLL1, DMD, DMPK, DNAJC11, DNM2, DPP4, DPP6, DPYS, DRD1, DRD2, DRD4, DRD5, DSC2, DSG2, DSP, E2F6, EBPL,
EDA, EDAR, EDNRA, EFHC1, EGF, EGFR, ELANE, ELAVL1, ELF3, EML4, ENG, ENOX2, ENSA, ENTPD6, EP300, EPAS1, EPB41, EPHX1, EPHX2, ERBB2, ERBB3, ERC1, ERCC2, ERCC4, ERCC6,
ERGIC2, ERO1A, ESR1, ESR2, ESRRB, ETFDH, ETV6, EVC, EWSR1, EXOSC3, EXT1, EXT2, EYA1, F10, F11, F12, F13A1, F2, F5, F7, F8, F9, FAH, FANCD2, FANCG,
FANCM, FAP, FAT1, FBN1, FCER1A, FCGR2A, FGA, FGF10, FGF2, FGFR1, FGFR2, FGL1, FHL1, FHL2, FIG4, FKRP, FKTN, FLCN, FLG, FLNB, FLT1, FLT3, FMR1, FN1, FOXC1,
FOXC2, FOXD1, FOXE3, FOXH1, FOXI1, FOXL2, FOXM1, FOXN3, FOXO1, FOXP2, FOXP3, FPGS, FSCN1, FSHR, FST, FTH1, FTO, FUBP1, FUS, FUT1, G3BP2, G6PC3, GABRA2, GAD2, GADD45A,
GALNS, GALT, GAN, GAPDH, GARS1, GATAD2B, GBA1, GBP5, GCC1, GCC2, GCDH, GCH1, GCK, GCKR, GCLC, GCM2, GCNT2, GDAP1, GDF5, GFAP, GGCT, GH1, GHRL, GIPR, GJA1,
GJA5, GJA8, GJB1, GLB1, GNAS, GNE, GNRH1, GNRHR, GNS, GOLGA1, GOLGA4, GP6, GPR143, GRIN2A, GRIN2B, GRM2, GSK3A, GSK3B, GSTA4, GSTP1, GUCA1A, GZMB, H2AX, HADH, HBA1,
HBA2, HBB, HDAC4, HEBP1, HES6, HFE, HGD, HGF, HGS, HLA-A, HLA-B, HLA-C, HLA-DOA, HLA-DPB1, HLA-DQB1, HLA-DRB1, HLA-E, HLA-G, HMBS, HMGN1, HMGN2, HMOX1, HNF1A, HOXA10, HOXA7,
HOXA9, HPRT1, HPS1, HPSE, HR, HRAS, HSD17B1, HSD17B2, HSD3B2, HSF4, HSPA5, HTN1, HTR2A, HTRA1, IAPP, IDE, IDH1, IDS, IFI27, IFNAR1, IFNG, IFNL3, IGF1, IGFBP1, IGFBP3,
IGFBP5, IGHE, IKBKB, IKZF3, IL10, IL12A, IL12B, IL12RB2, IL15, IL17A, IL1B, IL1R1, IL1RN, IL23R, IL2RA, IL2RB, IL2RG, IL3RA, IL4R, IL5, IL6, IL7R, ILF3, IMMT, IMPDH2,
INHBA, INS, INSIG2, INSL3, INSR, IQCB1, IRF5, IRF6, IRF8, ISG15, ISL1, ITGA2B, ITGA4, ITGAM, ITGAV, ITGB1, ITGB3, ITGB4, ITGB7, IZUMO1, JAG1, JAKMIP1, JUP, KCNA1, KCND2,
KCNH2, KCNJ10, KCNJ11, KCNJ5, KCNK2, KCNMA1, KCNN3, KCNN4, KCNQ1, KDR, KIAA0319, KIF14, KIF2A, KIF5B, KIR2DL1, KIR2DL2, KIR2DL3, KIR2DL5A, KIR3DL2, KISS1, KIT, KL, KLK2, KLK3, KNL1,
KRAS, KRIT1, KRT1, KRT10, KRT14, KRT16, KRT17, KRT18, KRT5, KRT6A, L3MBTL2, LCN1, LDLR, LEPR, LILRA3, LIM2, LINC00575, LIPC, LMBR1, LMNA, LMNB1, LOX, LOXL4, LPAR2, LPAR5,
LPL, LRP1, LRP1B, LRP5, LRRC8A, LRRC8B, LRRC8C, LRRC8D, LRRC8E, LRRK2, LTA, LUM, LYN, MAD2L1, MADD, MAF, MAML1, MAOA, MAP3K1, MAPK13, MAPT, MARCO, MATN3, MBL2, MBNL1,
MC1R, MC4R, MCAM, MCCC1, MCCC2, MDS2, MECP2, MEFV, MEG3, MEIS1, MET, MGMT, MIR106A, MIR133B, MIR135B, MIR137, MIR17, MIR200A, MIR200B, MIR200C, MIR208A, MIR20A, MIR22, MKS1, MLANA,
MLH1, MME, MMP1, MMP2, MMP3, MMP9, MORF4L2, MPO, MPZ, MRAP2, MRPL3, MS4A1, MS4A2, MSH2, MSH6, MSLN, MSMB, MT-ATP6, MT-ND1, MT-TF, MT1G, MTHFR, MTOR, MTR, MTRR,
MTTP, MTX1, MTX2, MUC1, MUTYH, MX1, MYBPC3, MYC, MYH7, MYH9, MYLK4, MYO7A, MYO9B, MYOC, MYT1L, NAALAD2, NAGLU, NASP, NAT2, NBN, NCAM1, NCF1, NCF2, NDC80, NDRG1,
NEB, NEDD9, NEGR1, NELFA, NELFB, NELFCD, NELFE, NHERF2, NHS, NIPBL, NKX2-1, NLRP3, NNAT, NOC3L, NOD2, NOLC1, NOS2, NOS3, NOTCH1, NOTCH2, NOTCH3, NOTCH4, NPFFR2, NPHS2, NPM1,
NPPB, NPR3, NPTX2, NPY, NPY2R, NR1H4, NR1I2, NR1I3, NR3C1, NRG1, NRIP1, NSD1, NSMCE3, NTHL1, NTRK2, NTSR1, NUTM1, OCA2, ODAM, OGG1, OPA1, OPCML, OPRM1, ORC1, OTX2,
PAH, PARK7, PAX3, PAX4, PAX6, PAX9, PCBP1, PCBP2, PCDH15, PCGF6, PCMT1, PCSK1, PCSK9, PDCD1, PDCD10, PDCD6IP, PDE4D, PDE6B, PDGFA, PDGFRA, PDGFRB, PDK2, PDPN, PDZK1, PEBP1,
PGK1, PGR, PHACTR3, PHOX2B, PHRF1, PIK3CA, PIM1, PINK1, PINX1, PITX2, PITX3, PJVK, PKNOX2, PKP2, PLA2G6, PLAU, PLCG1, PLEKHA1, PLEKHG4, PLG, PLOD1, PMAIP1, PMEL, PMP22, PMS2,
PNKP, PNPLA2, POLA1, POLB, POLG, POLH, POLR2J, PON1, POR, POT1, PPARG, PPOX, PPP1R13L, PPP1R1B, PQBP1, PRDM16, PRKAG2, PRKCA, PRKCSH, PRKCZ, PRKN, PRLR, PRMT1, PRNP, PROC,
PRODH, PROM1, PROP1, PROZ, PRPH2, PRPS1, PRTN3, PSAP, PSCA, PSEN1, PSEN2, PSORS1C1, PSORS1C2, PTBP1, PTGER1, PTGER2, PTGER3, PTGER4, PTGES2, PTGS1, PTGS2, PTH1R, PTP4A3, PTPN11, PTPN22,
PTPRC, PTPRN, PXK, RAB23, RAB27A, RABL6, RAD17, RAPSN, RARB, RASSF1, RB1, RBP4, RDH5, RECK, RELN, RET, RGS4, RGS7, RGS9, RHD, RHO, RIOX1, RNASE1, RNASE2, RNASE8,
RNASEL, ROBO3, RP1, RPGR, RRM2B, RS1, RUNX1, RUNX1T1, RUNX2, RUNX3, RXFP1, RYR1, S100A13, S100A8, SACS, SALL4, SAMHD1, SAMM50, SCARB1, SCARB2, SCN1A, SCN5A, SCNN1A, SCNN1G, SDHA,
SDHB, SDHC, SDHD, SEC23B, SEC63, SELENOP, SERPINA10, SERPINB3, SERPINB4, SERPINB7, SERPING1, SETBP1, SETX, SF1, SFN, SFRP1, SGCG, SGK1, SGSH, SH2B1, SHH, SI, SIL1, SIRT1, SIX3,
SLC11A1, SLC12A1, SLC12A3, SLC14A1, SLC17A5, SLC19A2, SLC22A4, SLC22A5, SLC25A13, SLC25A25, SLC26A3, SLC26A4, SLC26A5, SLC2A1, SLC2A9, SLC30A8, SLC35D1, SLC40A1, SLC44A2, SLC45A2, SLC4A1, SLC4A4, SLC6A3, SLC6A4, SLC6A8,
SLITRK1, SLURP1, SMAD4, SMAD7, SMARCB1, SMC1A, SMC5, SMC6, SMN2, SMOX, SNCA, SNCAIP, SNX3, SOCS1, SOD1, SOD2, SOX11, SOX2, SP3, SP4, SPANXB1, SPARC, SPAST, SPDEF, SPIRE1,
SPN, SPP1, SPRR2B, ST3GAL1, ST8SIA1, STAR, STAT3, STAT4, STK11, STK3, STK32B, STK39, STS, SULF1, SUMO4, SURF1, SYNE1, SYNE2, TAF12, TAF1B, TAF4B, TAF6, TAF9, TAFAZZIN, TBC1D4,
TBX22, TCF7L2, TCIRG1, TEK, TERF2IP, TERT, TET2, TF, TFAM, TFAP4, TFF1, TFRC, TG, TGFB1, TGFBI, TGFBR2, TGIF1, TGM1, TGM2, TH, THBS1, THRB, THY1, TIMD4, TK2,
TLN1, TLR1, TLR3, TLR4, TLR8, TLR9, TMC6, TMEM18, TMEM39A, TMEM67, TMPRSS3, TMPRSS6, TNF, TNFAIP3, TNFRSF11A, TNFRSF1B, TNFSF10, TNFSF11, TNFSF13B, TNK2, TNNC1, TNPO1, TOP2A, TOR1A, TP53,
TP73, TPH1, TPH2, TPMT, TRAK1, TRNT1, TRPA1, TRPM2, TRPM8, TSC2, TSEN54, TSG101, TSHR, TTR, TYMS, TYR, TYRP1, UBE2I, UGT1A1, USH1C, USH1G, USH2A, VCAM1, VCP, VDR,
VEGFA, VEGFC, VHL, VIL1, VKORC1, VKORC1L1, VPS13C, VPS4B, VWF, WFS1, WNK3, WNK4, WNT11, WT1, XPA, XPO1, XRCC1, XRCC3, XYLT1, YES1, YWHAB, YWHAG, YWHAH, YWHAQ, ZC3H12A,
ZC3H12B, ZC3H12C, ZC3H12D, ZEB1, ZIC2, ZNF420, ZNF699, ZPBP2

Gene list: four
